GO term: L-alpha-amino acid transmembrane transport
Species: Xenopus tropicalis
Database: Gene Ontology annotations
Description: The directed movement of L-alpha-amino acid across a membrane by means of some agent such as a transporter or a pore.
Identifier: GO:1902475
Parent terms: is a amino acid transmembrane transport; is a L-amino acid transport; is a carboxylic acid transmembrane transport
Child terms with annotated genes: L-glutamate transmembrane transport (16); L-aspartate transmembrane transport (4); L-histidine transmembrane transport (1); L-ornithine transmembrane transport (7); L-cysteine transmembrane transport (1); L-leucine import across plasma membrane (1); L-glutamine import across plasma membrane (1); L-serine import across plasma membrane (1); L-arginine transmembrane transport (4); L-proline transmembrane transport (2); L-alanine transmembrane transport (1)
Aspect: biological process
Evidence codes: IEA electronic annotation

Genes annotated directly (2):
- slc1a5 (solute carrier family 1 member 5): acts upstream of or within, IEA
- slc1a6 (solute carrier family 1 (high affinity aspartate/glutamate transporter), member 6): acts upstream of or within, IEA

Further genes annotated to more specific terms (28):
- LOC100495907 (mitochondrial ornithine transporter 1)
- LOC100496215 (excitatory amino acid transporter 5)
- LOC100496635 (excitatory amino acid transporter 2)
- mfsd12 (major facilitator superfamily domain containing 12)
- MGC108450 (MGC108450 protein)
- slc17a7 (solute carrier family 17 (vesicular glutamate transporter), member 7)
- slc1a1 (solute carrier family 1 (neuronal/epithelial high affinity glutamate transporter, system Xag), member 1)
- slc1a2 (solute carrier family 1 member 2)
- slc1a3 (solute carrier family 1 member 3)
- slc1a4 (solute carrier family 1 (glutamate/neutral amino acid transporter), member 4)
- slc1a7 (solute carrier family 1 (glutamate transporter), member 7)
- slc25a12 (solute carrier family 25 member 12)
- slc25a13 (solute carrier family 25 member 13)
- slc25a15.2 (solute carrier family 25 member 15, gene 2)
- slc25a18 (solute carrier family 25 member 18)
- slc25a22l (solute carrier family 25 (mitochondrial carrier: glutamate), member 22 like)
- slc25a29 (solute carrier family 25 (mitochondrial carnitine/acylcarnitine carrier), member 29)
- slc38a2 (solute carrier family 38 member 2)
- slc38a5 (solute carrier family 38 member 5)
- slc3a2 (solute carrier family 3 (amino acid transporter heavy chain), member 2)
- slc6a20 (solute carrier family 6 (proline IMINO transporter), member 20)
- slc7a1 (solute carrier family 7 (cationic amino acid transporter, y+ system), member 1)
- slc7a11 (solute carrier family 7 member 11)
- slc7a2 (solute carrier family 7 member 2 gene 1)
- slc7a2.2 (solute carrier family 7 (cationic amino acid transporter, y+ system), member 2, gene 2)
- slc7a6 (solute carrier family 7 (amino acid transporter light chain, y+L system), member 6)
- ttyh1 (tweety family member 1)
- ttyh2 (tweety family member 2)
